Pathway: GDP-L-fucose biosynthesis II (from L-fucose)
Species: Mus musculus
Database: MouseCyc, ConsensusPathDB

Genes (2):
Fpgt Fcsk
